Organism: Xenopus laevis
Source: Gene Ontology annotations
Aspect: cellular component
Evidence codes: IDA direct assay

Genes annotated directly (1):
- cep43.L (centrosomal protein 43 L homeolog): part of, IDA (part of motile cilium; part of ciliary basal body; part of multiciliated epidermal cell) PMID:33504787

GO term: centriolar subdistal appendage
A protein complex which assembles on the mother centriole during cilium formation, adjacent and proximal to a centriolar distal appendage. In human, it contains ODF2, CNTRL, NIN, CCDC120c and CCDC68.
Identifier: GO:0120103
Synonyms: subdistal appendage of basal body; subdistal appendage of centriole; subdistal appendage of mother centriole
Parent terms: is a intracellular protein-containing complex; part of cilium
